GCN2-mediated signaling
Danio rerio, Gene Ontology annotations

A series of reactions in which a signal is passed on to downstream proteins within the cell via GCN2 (also known as EIF2AK4), an intracellular protein kinase that is activated by stress signals, such as amino acid starvation.

Identifier: GO:0140469
Synonyms: EIF2AK4-mediated signaling
Parent terms: is a integrated stress response signaling
Aspect: biological process
Evidence codes: IBA biological aspect of ancestor; ISS sequence or structural similarity

Genes annotated directly (1):
- impact (impact RWD domain protein): involved in, ISS; IBA
